Organism: Rattus norvegicus
Source: Rat Genome Database disease ontology annotations
Evidence codes: IMP mutant phenotype; ISO sequence orthology

Genes annotated directly (3):
- Ccn4 (cellular communication network factor 4): treatment, IMP PMID:23845395
- Foxp3 (forkhead box P3): treatment, ISO PMID:27633092
- Il17a (interleukin 17A): ISO from CTD PMID:40345267

Disease: Airway Remodeling
The structural changes in the number, mass, size and/or composition of the airway tissues.
Identifier: DOID:9004656
Synonyms: Airway Remodelings; Airway Remodelling; Airway Remodellings; Airway Wall Remodelling; Airway Wall Remodellings; Asthmatic Airway Remodeling
Parent terms: is a Anatomical Pathological Conditions
